# histone H2B conserved C-terminal lysine deubiquitination (GO:0035616)

Organism: Homo sapiens
Source: miEAA, GO Annotations indirect mature

microRNAs (81):
hsa-miR-1913, hsa-miR-1343-3p, hsa-miR-4727-5p, hsa-miR-520a-3p, hsa-miR-6738-3p, hsa-miR-6778-3p, hsa-miR-4713-5p, hsa-miR-548c-3p, hsa-miR-302d-3p, hsa-miR-7151-3p, hsa-miR-222-3p, hsa-miR-6890-3p, hsa-miR-520c-3p, hsa-miR-619-5p, hsa-miR-5089-5p, hsa-miR-302e, hsa-miR-4668-5p, hsa-let-7b-5p, hsa-miR-6791-3p, hsa-miR-302a-3p, hsa-miR-105-5p, hsa-miR-5088-3p, hsa-miR-23b-5p, hsa-miR-6836-3p, hsa-miR-4438,
hsa-miR-149-5p, hsa-miR-607, hsa-miR-302c-3p, hsa-miR-4668-3p, hsa-miR-4638-5p, hsa-miR-7853-5p, hsa-miR-548e-5p, hsa-miR-6741-3p, hsa-miR-520h, hsa-miR-186-3p, hsa-miR-520b-3p, hsa-miR-15b-5p, hsa-miR-1307-3p, hsa-miR-6078, hsa-miR-16-5p, hsa-miR-924, hsa-miR-520e-3p, hsa-miR-373-3p, hsa-miR-6742-3p, hsa-miR-3671, hsa-miR-150-5p, hsa-miR-541-5p, hsa-miR-302b-3p, hsa-miR-15a-5p, hsa-miR-6829-3p,
hsa-miR-6756-3p, hsa-miR-103a-3p, hsa-miR-5589-5p, hsa-miR-4284, hsa-miR-23a-5p, hsa-miR-5001-3p, hsa-miR-1237-3p, hsa-miR-520g-3p, hsa-miR-545-3p, hsa-miR-2116-3p, hsa-miR-6852-5p, hsa-miR-324-3p, hsa-miR-939-3p, hsa-miR-4749-3p, hsa-miR-6506-5p, hsa-miR-520d-3p, hsa-miR-3127-3p, hsa-miR-512-3p, hsa-miR-532-3p, hsa-miR-627-5p, hsa-miR-33a-3p, hsa-miR-195-5p, hsa-miR-497-5p, hsa-miR-210-5p, hsa-miR-424-5p,
hsa-miR-3148, hsa-miR-5584-5p, hsa-miR-372-3p, hsa-miR-4731-5p, hsa-miR-6838-5p, hsa-miR-6783-3p
